Set: PMC3365005-pone.0038049.s002.docx-0-Up-Regulated Genes
Species: Homo sapiens
Database: Enrichr library Rummagene signatures
Study: PMC3365005
Set type: gene sets mined from supplementary tables of open-access papers
Resource: https://rummagene.com/

Labelled up (101):
- ABCA1 (ATP binding cassette subfamily A member 1)
- ADAM19 (ADAM metallopeptidase domain 19)
- ANPEP (alanyl aminopeptidase, membrane)
- B2M (beta-2-microglobulin)
- B4GALNT2 (beta-1,4-N-acetyl-galactosaminyltransferase 2 (SID blood group))
- B4GALT1 (beta-1,4-galactosyltransferase 1)
- BDKRB1 (bradykinin receptor B1)
- BDKRB2 (bradykinin receptor B2)
- BID (BH3 interacting domain death agonist)
- C3AR1 (complement C3a receptor 1)
- CA2 (carbonic anhydrase 2)
- CD274 (CD274 molecule)
- CD47 (CD47 molecule)
- CDH2 (cadherin 2)
- CEBPB (CCAAT enhancer binding protein beta)
- CFLAR (CASP8 and FADD like apoptosis regulator)
- CHST2 (carbohydrate sulfotransferase 2)
- CIB1 (calcium and integrin binding 1)
- CLDN1 (claudin 1)
- COL4A1 (collagen type IV alpha 1 chain)
- CSF2 (colony stimulating factor 2)
- CSF2RA (colony stimulating factor 2 receptor subunit alpha)
- CXCL10 (C-X-C motif chemokine ligand 10)
- CXCL11 (C-X-C motif chemokine ligand 11)
- CXCL5 (C-X-C motif chemokine ligand 5)
- CXCL6 (C-X-C motif chemokine ligand 6)
- EBF1 (EBF transcription factor 1)
- ECE1 (endothelin converting enzyme 1)
- EFNA1 (ephrin A1)
- EREG (epiregulin)
- ETS1 (ETS proto-oncogene 1, transcription factor)
- FNDC3B (fibronectin type III domain containing 3B)
- GSDME (gasdermin E)
- HIVEP2 (HIVEP zinc finger 2)
- HMGA2 (high mobility group AT-hook 2)
- IER3 (immediate early response 3)
- IFIH1 (interferon induced with helicase C domain 1)
- IFNAR2 (interferon alpha and beta receptor subunit 2)
- IFNGR1 (interferon gamma receptor 1)
- IFNGR2 (interferon gamma receptor 2)
- IL18R1 (interleukin 18 receptor 1)
- IL23A (interleukin 23 subunit alpha)
- IL4R (interleukin 4 receptor)
- IL7 (interleukin 7)
- IRF1 (interferon regulatory factor 1)
- JUNB (JunB proto-oncogene, AP-1 transcription factor subunit)
- KLRC4-KLRK1 (KLRC4-KLRK1 readthrough)
- KLRK1 (killer cell lectin like receptor K1)
- MMP9 (matrix metallopeptidase 9)
- MNDA (myeloid cell nuclear differentiation antigen)
- MR1 (major histocompatibility complex, class I-related)
- MREG (melanoregulin)
- MSC (musculin)
- MTSS1 (MTSS I-BAR domain containing 1)
- NAB1 (NGFI-A binding protein 1)
- NCK1 (NCK adaptor protein 1)
- NFKB1 (nuclear factor kappa B subunit 1)
- NFKBIZ (NFKB inhibitor zeta)
- NID2 (nidogen 2)
- NRP2 (neuropilin 2)
- NT5E (5'-nucleotidase ecto)
- OPTN (optineurin)
- PARP9 (poly(ADP-ribose) polymerase family member 9)
- PCDHB6 (protocadherin beta 6)
- PLA2G4A (phospholipase A2 group IVA)
- PLAT (plasminogen activator, tissue type)
- PLAU (plasminogen activator, urokinase)
- PLAUR (plasminogen activator, urokinase receptor)
- PLPP3 (phospholipid phosphatase 3)
- PODXL (podocalyxin like)
- PSMB8 (proteasome 20S subunit beta 8)
- PSMB9 (proteasome 20S subunit beta 9)
- PSME1 (proteasome activator subunit 1)
- PSME2 (proteasome activator subunit 2)
- PTGS2 (prostaglandin-endoperoxide synthase 2)
- PTPRE (protein tyrosine phosphatase receptor type E)
- PTPRO (protein tyrosine phosphatase receptor type O)
- PYHIN1 (pyrin and HIN domain family member 1)
- RAB27A (RAB27A, member RAS oncogene family)
- RARRES1 (retinoic acid receptor responder 1)
- RASGRF2 (Ras protein specific guanine nucleotide releasing factor 2)
- RASGRP1 (RAS guanyl releasing protein 1)
- RELB (RELB proto-oncogene, NF-kB subunit)
- RND1 (Rho family GTPase 1)
- ROBO1 (roundabout guidance receptor 1)
- SDC4 (syndecan 4)
- SRGN (serglycin)
- STAT5A (signal transducer and activator of transcription 5A)
- TAP1 (transporter 1, ATP binding cassette subfamily B member)
- TAPBP (TAP binding protein)
- TDRD6 (tudor domain containing 6)
- TFF1 (trefoil factor 1)
- TFPI2 (tissue factor pathway inhibitor 2)
- TLR3 (toll like receptor 3)
- TMOD1 (tropomodulin 1)
- TNC (tenascin C)
- TPBG (trophoblast glycoprotein)
- VDR (vitamin D receptor)
- VEGFC (vascular endothelial growth factor C)
- VNN1 (vanin 1)
- XDH (xanthine dehydrogenase)
